GO term: positive regulation of hepatocyte growth factor receptor signaling pathway
Species: Xenopus tropicalis
Database: Gene Ontology annotations
Description: Any process that activates or increases the frequency, rate or extent of hepatocyte growth factor receptor signaling pathway.
Identifier: GO:1902204
Synonyms: activation of HGF receptor signaling pathway; activation of HGF receptor signalling pathway; positive regulation of HGF receptor signaling pathway; positive regulation of HGF receptor signalling pathway; up regulation of hepatocyte growth factor receptor signaling pathway; up regulation of HGF receptor signaling pathway
Parent terms: is a positive regulation of signal transduction; is a regulation of hepatocyte growth factor receptor signaling pathway
Regulates: positively regulates hepatocyte growth factor receptor signaling pathway
Aspect: biological process
Evidence codes: IBA biological aspect of ancestor

Genes annotated directly (1):
- esm1 (endothelial cell-specific molecule 1): involved in, IBA
